dihydrofolate reductase activity
Aspergillus nidulans FGSC A4, Gene Ontology annotations

Catalysis of the reaction: 5,6,7,8-tetrahydrofolate + NADP+ = 7,8-dihydrofolate + NADPH + H+.

Identifier: GO:0004146
Synonyms: dihydrofolate reduction
Parent terms: is a oxidoreductase activity, acting on the CH-NH group of donors, NAD or NADP as acceptor
Aspect: molecular function
Evidence codes: IBA biological aspect of ancestor; IEA electronic annotation

Genes annotated directly (1):
- ANIA_06108 (dihydrofolate reductase): enables, IBA; IEA
